ZFP91 (ZFP91 zinc finger protein, atypical E3 ubiquitin ligase)
Homo sapiens, ChEA3 tissue library, osteoblast

Content: genes co-expressed with the factor in samples of this tissue

Co-expressed genes (300):
CDK5RAP2 SHISAL1 VSTM4 RTL6 NAA50 ADSS2 PRDM4 SPTLC3 SLK UGDH NQO1 EIF4G2 ELFN1 ZNF318 PDIK1L PRRX1 PDE8A PRKD3 QSER1 AZIN1 AFG3L2 KLHL15 RP11-1K3.1 G3BP1 PPP2R1B
TMOD2 PURB BCLAF1 SYNJ2 POPDC3 GTF3C4 MDFIC CNTF SYNDIG1 BASP1 TOP2B ASXL2 RANBP9 EPC2 ZFYVE16 DDX3X TEX36 CAB39 AGFG1 FHAD1 C6orf62 CAMSAP2 FAM168B AUTS2 TLK1
CTCF STK24 MROH9 THAP12 PDS5A UBN1 ZFAND4 RAB14 LMX1B BMPR1B TSC22D1 OTUD4 CHD1 MED1 CAPRIN1 SLC36A4 PHIP COX4I1P2 NIPBL CMKLR1 PAQR5 INO80 PDE7B CCNJ ROCK2
ZMIZ1 PLA2G4A FHOD1 PTP4A2 DPY19L2P5 ZNF664 OLFML1 RBSN DRGX JOSD1 RAB7B HNRNPR PIK3R4 SCML1 KIF1B ADGRA3 RAB31 API5 CEP97 PLXNA4 SLC7A11 SYNCRIP PAXIP1 USP16 UBLCP1
RALGPS2 CYP1B1 MUC5AC PABPC5 NR1D2 CBX3P2 STK17A HIPK1 SIRT1 SLC71A1 EIF5 C11orf87 ZIC1 PTBP3 PPP4R3A POGK KCND3 CUL1 PLPP3 PHLPP2 RP11-278C7.1 BMERB1 TTL TNPO1 DHX15
RAPGEF2 DNAH10OS ELK4 MAPK1 SEC22C CANX WDR82 ZNF507 HNRNPH2 PUM2 ANKRD13C KCTD3 PAPOLA WASF2 CNTNAP2 ZNF214 EMP1 SENP1 LRRC58 GHR ZNF92 TMEM170B CTD-2010I16.1 TMOD3 MAP3K3
HYCC1 ZNF398 LYARP1 ARHGAP21 RASSF8 ABCC2 DHX29 FBXO30 ZNF621 CA2 PPP4R3B C2orf69 AHR TEAD1 ARHGEF12 DIS3L NR4A2 SLC30A1 NFATC1 MRTFB ZIC4 STAG1 RP11-266L9.3 SRXN1 MTMR12
RP11-110I1.5 ZBTB21 BANF1P2 ANKRD18EP NOD1 CEP135 THUMPD1 SCML2P2 SLAIN2 DHX36 GPRASP3 SDHDP6 PBRM1 ZMYND11 RP11-266L9.6 TXK ARHGAP35 CTD-2195M15.1 CGGBP1 PTPRG POLR2B GABPA AC006449.1 AC006449.2 CNOT6L
ATP6V0A2 SLC23A2 THUMPD3 SLC25A43 HPD ZNF57 DESI2 SPIN1 ZC3H12C MAP1B CHUK KIAA1217 TASOR2 ZSWIM6 MN1 KRR1 GALNT1 ZNF879 HACD3 UBQLN1 XPO4 AC087350.1 CFAP97 LATS1 ABHD2
PPTC7 NCOA1 ERAP1 PPM1A PRMT3 TRIM16L MATR3 LHFPL2 ZNF592 PNMA1 PAXBP1 CD109 AHCTF1 SPSB4 SLC71A2 SMCHD1 PTGDR EYA4 DDI2 TDO2 SELENOI ABCC1 SOCS7 KYAT3 OTUD7A
BAZ1B RP11-551G24.2 WAC TRPC3 AK4P4 HECW2 JAK2 SNX9 CSDE1 AHI1 KCNF1 ADNP FIP1L1 HNRNPU KRAS KCNK2 PRH1-PRR4 DPP8 GPBP1 PROK2 ZNF551 RIF1 ZBTB24 MTNR1B CUL3
PARVB NR4A3 FLRT3 ITPRIP GREM2 PPFIA2 ZBTB33 IL18RAP LIPN POPDC1 TBC1D14 GADD45G SMARCAD1 PLEKHM3 AHNAK ALCAM TPR NHSL2 ANXA7 ELOVL4 CMTR2 BAG5 LIF C21orf140 USP13
